# TG(14:0/16:0/18:3(6Z,9Z,12Z))

Organism: Homo sapiens
Source: Harmonizome dataset HMDB Metabolites of Enzymes
Set type: metabolite
Association: protein-metabolite associations by manual literature curation
Measurement: association by literature curation

Genes (34):
- CETP (cholesteryl ester transfer protein)
- DGAT1 (diacylglycerol O-acyltransferase 1)
- DGAT2 (diacylglycerol O-acyltransferase 2)
- PNPLA3 (patatin like domain 3, 1-acylglycerol-3-phosphate O-acyltransferase)
- CEL (carboxyl ester lipase)
- LIPA (lipase A, lysosomal acid type)
- LIPE (lipase E, hormone sensitive type)
- CPT1B (carnitine palmitoyltransferase 1B)
- CES1 (carboxylesterase 1)
- MGLL (monoglyceride lipase)
- LPL (lipoprotein lipase)
- APOA1 (apolipoprotein A1)
- CPT2 (carnitine palmitoyltransferase 2)
- MTTP (microsomal triglyceride transfer protein)
- SLC27A1 (solute carrier family 27 member 1)
- APOC3 (apolipoprotein C3)
- MOGAT2 (monoacylglycerol O-acyltransferase 2)
- MOGAT3 (monoacylglycerol O-acyltransferase 3)
- APOB (apolipoprotein B)
- LIPC (lipase C, hepatic type)
- MOGAT1 (monoacylglycerol O-acyltransferase 1)
- LIPF (lipase F, gastric type)
- APOA5 (apolipoprotein A5)
- CD36 (CD36 molecule (CD36 blood group))
- PLB1 (phospholipase B1)
- APOA4 (apolipoprotein A4)
- LIPG (lipase G, endothelial type)
- APOE (apolipoprotein E)
- P4HB (prolyl 4-hydroxylase subunit beta)
- PNLIPRP2 (pancreatic lipase related protein 2 (gene/pseudogene))
- CPT1A (carnitine palmitoyltransferase 1A)
- PNPLA4 (patatin like domain 4, phospholipase and triacylglycerol lipase)
- PNLIP (pancreatic lipase)
- PNLIPRP1 (pancreatic lipase related protein 1)

Link: http://www.hmdb.ca/metabolites/HMDB42137
